Organism: Candida tropicalis MYA-3404
Source: Gene Ontology annotations
Aspect: biological process
Evidence codes: IEA electronic annotation

Genes annotated directly (2):
- ACS1 (acetate--CoA ligase 1): acts upstream of or within, IEA
- ACS2 (acetate--CoA ligase): acts upstream of or within, IEA

GO term: acetyl-CoA biosynthetic process
The chemical reactions and pathways resulting in the formation of acetyl-CoA, a derivative of coenzyme A in which the sulfhydryl group is acetylated.
Identifier: GO:0006085
Synonyms: acetyl-CoA anabolism; acetyl-CoA biosynthesis; acetyl-CoA formation; acetyl-CoA synthesis
Parent terms: is a acetyl-CoA metabolic process; is a acyl-CoA biosynthetic process
